calcium-induced calcium release activity
Gallus gallus, Gene Ontology annotations

Enables transmembrane transfer of calcium ions from an intracellular store to the cytosol on induction by increased calcium concentration.

Identifier: GO:0048763
Parent terms: is a intracellularly gated calcium channel activity
Child terms with annotated genes: ryanodine-sensitive calcium-release channel activity (3)
Aspect: molecular function
Evidence codes: IEA electronic annotation

Genes annotated directly (3):
- BNIP1 (BCL2 interacting protein 1): enables, IEA
- LOC101748756 (ryanodine receptor 1-like): enables, IEA
- RYR2 (ryanodine receptor 2): enables, IEA

Further genes annotated to more specific terms (1):
RYR3
